Organism: Gallus gallus
Source: Gene Ontology annotations
Aspect: biological process
Evidence codes: IEA electronic annotation

Genes annotated directly (1):
- GDF2 (growth differentiation factor 2): involved in, IEA

Further genes annotated to more specific terms (49):
ACVR1B ANXA2 ATOH8 ATVR1 BMP10 BMP4 BMP5 BMP6 BMP7 BMPR1A BMPR2 CDH5 CRB2 CREBBP CYR61 DAB2 ELAPOR2 EP300 FBXL15 FERMT1 FKBP8 FLCN GDF11 GDF5 GDF6
GIPC1 HIPK2 HSP90AB1 ILK INHBA KDR LOC429249 NGLY1 NOTCH1 NUMA1 PPP1R8 RBPJ RNF165 SCUBE3 SDCBP SNW1 SOX11 STK11 SULF1 TGFB2 THBS1 UBE2O ZEB2 ZNF423

GO term: positive regulation of transmembrane receptor protein serine/threonine kinase signaling pathway
Any process that increases the rate, frequency, or extent of the series of molecular signals generated as a consequence of a transmembrane receptor serine/threonine kinase binding to its physiological ligand.
Identifier: GO:0090100
Synonyms: positive regulation of transmembrane receptor protein serine/threonine kinase signalling pathway
Parent terms: is a positive regulation of signal transduction; is a regulation of transmembrane receptor protein serine/threonine kinase signaling pathway
Regulates: positively regulates cell surface receptor protein serine/threonine kinase signaling pathway
Child terms with annotated genes: positive regulation of transforming growth factor beta receptor signaling pathway (13); positive regulation of BMP signaling pathway (23); positive regulation of activin receptor signaling pathway (1); positive regulation of SMAD protein signal transduction (15)
